Epicardial cells, Heart
Mus musculus, singleCellBase

Papers: Pitx2 maintains mitochondrial function during regeneration to prevent myocardial fat deposition | Single cell expression analysis reveals anatomical and cell cycle-dependent transcriptional shifts during heart development | A cellular atlas of Pitx2- dependent cardiac development | Rational Reprogramming of Cellular States by Combinatorial Perturbation | Single-Cell RNA-Seq of the Developing Cardiac Outflow Tract Reveals Convergent Development of the Vascular Smooth Muscle Cells
Tissue: Heart

Markers, PMID 30143541 (1):
Rspo1

Markers, PMID 31142541 (1):
- Wt1 (WT1 transcription factor)

Markers, PMID 31201182 (1):
- Lhx9 (LIM homeobox protein 9)

Markers, PMID 31216470 (1):
Wt1

Markers, PMID 31365875 (2):
Upk1b, Upk3b

Markers, PMID 31723062 (32):
- Arhgef12 (Rho guanine nucleotide exchange factor 12)
- Abcb1b (ATP-binding cassette, sub-family B member 1B)
- Cacnb2 (calcium channel, voltage-dependent, beta 2 subunit)
- Calr (calreticulin)
- B4galt1 (UDP-Gal:betaGlcNAc beta 1,4- galactosyltransferase, polypeptide 1)
- Lrmda (leucine rich melanocyte differentiation associated)
- Arhgap29 (Rho GTPase activating protein 29)
- Ap4e1 (adaptor-related protein complex AP-4, epsilon 1)
- Adamtsl1 (ADAMTS-like 1)
- Bnc2 (basonuclin zinc finger protein 2)
- Agap1 (ArfGAP with GTPase domain, ankyrin repeat and PH domain 1)
- Abi1 (abl interactor 1)
- Cadm2 (cell adhesion molecule 2)
- Ano1 (anoctamin 1, calcium activated chloride channel)
- Cald1 (caldesmon 1)
- Aebp1 (AE binding protein 1)
- Ano6 (anoctamin 6)
- Bicc1 (BicC family RNA binding protein 1)
- Arhgap18 (Rho GTPase activating protein 18)
- Bmpr1a (bone morphogenetic protein receptor, type 1A)
- Aldh1a2 (aldehyde dehydrogenase family 1, subfamily A2)
- Arid4b (AT-rich interaction domain 4B)
- Adgrd1 (adhesion G protein-coupled receptor D1)
- Ccdc171 (coiled-coil domain containing 171)
- C3 (complement component 3)
- Bsg (basigin)
- 9530026P05Rik (RIKEN cDNA 9530026P05 gene)
- Bicd1 (BICD cargo adaptor 1)
- Bcam (basal cell adhesion molecule)
- 9030624G23Rik (RIKEN cDNA 9030624G23 gene)
- Aqp1 (aquaporin 1)
- Adk (adenosine kinase)

Markers, PMID 31723062 (32):
9030624G23Rik 9530026P05Rik Abcb1b Abi1 Adamtsl1 Adgrd1 Adk Aebp1 Agap1 Aldh1a2 Ano1 Ano6 Ap4e1 Aqp1 Arhgap18 Arhgap29 Arhgef12 Arid4b B4galt1 Bcam Bicc1 Bicd1 Bmpr1a Bnc2 Bsg
C3 Cacnb2 Cadm2 Cald1 Calr Ccdc171 Lrmda

Markers, PMID 32384695 (5):
Igfbp5, Msln, Muc16, Rarres2, Upk3b

Markers, PMID 32521264 (4):
Cebpb, Krt18, Tbx1, Wt1
